Disease: Anaplastic astrocytoma
Species: Homo sapiens
Database: DisGeNET, curated associations
UMLS: C0334579
Class: Neoplastic Process

Associated genes (27):
- BRAF (B-Raf proto-oncogene, serine/threonine kinase): score 0.51; CGI, CTD; 1 papers
- IDH1 (isocitrate dehydrogenase (NADP(+)) 1): score 0.40; CGI; 0 papers
- IDH2 (isocitrate dehydrogenase (NADP(+)) 2): score 0.40; ORPHANET; 7 papers
- HIF1A (hypoxia inducible factor 1 subunit alpha): score 0.32; CTD; 1 papers
- MET (MET proto-oncogene, receptor tyrosine kinase): score 0.32; CTD; 1 papers
- ESR1 (estrogen receptor 1): score 0.31; CTD; 1 papers
- MMP9 (matrix metallopeptidase 9): score 0.31; CTD; 1 papers
- NOTCH2 (notch receptor 2): score 0.31; CTD; 1 papers
- PTPN11 (protein tyrosine phosphatase non-receptor type 11): score 0.31; CTD; 1 papers
- ACVR1 (activin A receptor type 1): score 0.30; CTD; 1 papers
- AR (androgen receptor): score 0.30; CTD; 1 papers
- ESR2 (estrogen receptor 2): score 0.30; CTD; 1 papers
- FGFR1 (fibroblast growth factor receptor 1): score 0.30; CTD; 1 papers
- HGF (hepatocyte growth factor): score 0.30; CTD; 1 papers
- KRAS (KRas proto-oncogene, GTPase): score 0.30; CTD; 1 papers
- MMP3 (matrix metallopeptidase 3): score 0.30; CTD; 1 papers
- NF1 (neurofibromin 1): score 0.30; CTD; 2 papers
- NOTCH1 (notch receptor 1): score 0.30; CTD; 1 papers
- NTRK2 (neurotrophic receptor tyrosine kinase 2): score 0.30; CTD; 1 papers
- NCOA3 (nuclear receptor coactivator 3): score 0.30; CTD; 1 papers
- LATS1 (large tumor suppressor kinase 1): score 0.30; CTD; 1 papers
- NDRG1 (N-myc downstream regulated 1): score 0.30; CTD; 1 papers
- DLL3 (delta like canonical Notch ligand 3): score 0.30; CTD; 1 papers
- HEY1 (hes related family bHLH transcription factor with YRPW motif 1): score 0.30; CTD; 1 papers
- HEY2 (hes related family bHLH transcription factor with YRPW motif 2): score 0.30; CTD; 1 papers
- LATS2 (large tumor suppressor kinase 2): score 0.30; CTD; 1 papers
- KIAA1549 (KIAA1549): score 0.30; CTD; 1 papers
